# phosphatidylglycerol-phosphatidylethanolamine phosphatidyltransferase activity

Organism: Escherichia coli K-12
Source: Gene Ontology annotations
Aspect: molecular function
Evidence codes: IDA direct assay; IEA electronic annotation

Catalysis of the reaction: phosphatidylglycerol + phosphatidylethanolamine = cardiolipin + ethanolamine.

Genes annotated directly (1):
- clsC (cardiolipin synthase C): enables, IDA PMID:22988102; IEA

Identifier: GO:0090483
Parent terms: is a phosphatidyltransferase activity
